GO term: NAD+ poly-ADP-ribosyltransferase activity
Species: Macaca mulatta
Database: Gene Ontology annotations
Description: Catalysis of the reaction: NAD+ + (ADP-D-ribosyl)(n)-acceptor = nicotinamide + (ADP-D-ribosyl)(n+1)-acceptor.
Identifier: GO:0003950
Synonyms: NAD ADP-ribosyltransferase activity
Parent terms: is a pentosyltransferase activity
Aspect: molecular function
Evidence codes: IBA biological aspect of ancestor; IEA electronic annotation

Genes annotated directly (3):
- PARP2 (poly(ADP-ribose) polymerase 2): enables, IEA; IBA
- PARP12 (poly(ADP-ribose) polymerase family member 12): enables, IEA; IBA
- TNKS (tankyrase): enables, IEA; IBA

Genes annotated directly: enables, IBA; IEA (15):
ART1, LOC114680148, LOC717978, PARP1, PARP10, PARP11, PARP14, PARP15, PARP16, PARP3, PARP8, PARP9, PKM, SIRT4, TIPARP

Genes annotated directly: enables, IEA (5):
TNKS2, PARP4, PARP6, SIRT2, ZC3HAV1

Genes annotated directly: enables, IBA (4):
ANKRD66, ART3, ART4, ART5
